ZNF560 (zinc finger protein 560)
Homo sapiens, ChEA3 tissue library, cervix

Content: genes co-expressed with the factor in samples of this tissue

Co-expressed genes (300):
ITGB6, BEX1, PPP1R14C, GPR87, CDHR1, RPS26P4, FGFBP1, C14orf39, RAB38, CYP24A1, RPL7AP28, S100A14, TBX18, COL22A1, STEAP1, ADGRF4, RP11-478C6.6, FLRT3, KDF1, EVA1A, S100A2, ARSI, BEX2, RPSAP52, GABRA5,
HSPE1P3, ARB2BP, LL0XNC01-221F2.2, RSPO4, LAMC2, PNLIPRP3, STEAP1B, MATN3, CDK15, CPNE4, WIF1, TFPI2, ALDH1A3, CTSV, DCBLD2, ZBED2, RP11-402P6.12, APCDD1L, VSTM2L, INPP4B, FAM3C2P, CTCFL, PCNPP3, ARL4C, QRFPR,
BNC1, CDH3, AD000091.3, TRNP1, CGB8, ASIC2, C18orf54, EMB, PTBP3, GPAT2, PPIAP9, MRPL30P1, RIPPLY2, EFNB2, ZNF732, RBM46, HMGN2P31, AC087762.1, BNIP3P4, PTHLH, GYG1P1, GINS1, BNIP3P17, GALNT3, BCRP4,
MAJIN, ALCAM, SLITRK6, OCIAD2, NRCAM, FBXL21P, MYH16, FGF5, TMEM125, PTPRZ1, OR2W3, BMS1P15, RGS20, C1orf116, NAA20, PLPPR5, HSF2BP, CDC50B, NET1, FLRT2, SERPINB7, ELAVL2, TSPAN16, GSTCD, SLC26A7,
HMGA2, SERPINB5, PFN2, GYG1P3, CAMK2N1, F3, STK24P1, AC008268.2, ELOVL4, FAM3C, NHLRC1, ANKRD20A10P, HMGA1P1, MAGEE1, B3GNT5, RP11-83M16.3, ACTG1P11, ACTG1P2, ZNF878, GPR19, KRT19P1, EPHB2, IRF6, EEF1A1P27, CYGB,
TGFA, MYO1B, PSMC1P9, MRGPRX3, PRNP, SERPINA5, MBOAT2, SLFN13, YWHAZ, TUBAL3, ARHGAP29, TP63, LHX1, KCNQ5, PCDHAC1, ARL6, SPCS3, LAMA3, SH2D5, GCNT1, CNTN1, GSTP1, DUX4L34, PPP4R4, CDS1,
FDX1P1, AFAP1L2, CDC42, GPR180, ITGA6, DCK, NETO1, ZNF518B, CTSC, HTR7, ESX1, FHOD3, GJB2, CAV2, TSPAN1, EEF1A1P1, THBS1, ANXA2, AC079776.4, OVOL2, BMAL2, SDR42E1, RP11-82H13.2, VEGFC, GOLT1A,
XDH, COL17A1, ACTBL2, RMI1, CALM2P4, CST6, AC004556.1, LRRC8C, GS1-44D20.1, ARF6, HSD17B3, CTC-454I21.3, EMP1, MOB3B, CAV1, SEC14L2, C7orf57, CGB7, LHX6, LRATD1, MMP1, UAP1, SUPT16HP1, HNRNPA1P26, INSYN2B,
LPAR3, PAK2, ZNF542P, ZNF204P, NKX1-2, IFT52, P2RY2, CYP2J2, RPL36AP15, ZNF658, ELK3, RPL41P2, EPCAM, NKX2-4, ARMC10P1, RBM11, SORCS3, ANXA3, SLC2A9, NAA50, ITCH, TNFRSF6B, STK24, CLDN7, RP11-85G20.2,
RP11-420K14.3, NEK2P4, PSPC1P2, ADGRF2P, HNRNPA1P8, PREP, EDARADD, PHYHIPL, OSTF1P1, LNX2, TEX30, ANXA2P1, BIK, CTSE, MTSS1, BMS1P13, VAPB, IGFBPL1, BLCAP, B3GALNT1, NDFIP2, RAP1GDS1, PCDHA11, ZNF658B, EXOC5,
CAP1, DENR, CYCSP39, SELENOT, NPBWR1, FKBP5, SLC66A1LP, HCG4, ARG2, TTLL11, SCOC, ZNF730, RP11-665C16.9, SOX9, DEPDC1B, HTR1B, BTC, ZNF355P, RP11-432N13.2, KRTAP2-3, SPIN1, YWHAB, GCK, MCC, ANXA8,
SNRPFP1, YWHAE, PTPN1, PI4K2B, RAG1, DLGAP5, ACTR2, GALNT14, PRORP, UBE2D3, ARL9, TMA16P1, SQOR, ALKBH8, ACTR3, NTM, TPT1P6, HOXA2, ALOXE3, FCF1, CTB-60B18.22, CCBE1, DSG2, CRYBG1, PCDHGC5
